Disease: brain glioma
Species: Xenopus laevis
Database: Alliance of Genome Resources disease annotations
Description: A brain cancer that has material basis in glial cells.
Identifier: DOID:0060108
Synonyms: Familial Glioma of Brain
Parent terms: is a brain cancer; is a high grade glioma
Child terms with annotated genes: brain glioblastoma multiforme (10); chordoid glioma (2); brain stem glioma (2); optic nerve glioma (2)
Evidence codes: IEA electronic annotation

Associated genes (13):
- kdr.S (kinase insert domain receptor S homeolog): marker via orthology, IEA based on KDR (Hsa)
- xrcc3.L (X-ray repair complementing defective repair in Chinese hamster cells 3 L homeolog): implicated via orthology, IEA based on XRCC3 (Hsa)
- xrcc1.L (X-ray repair complementing defective repair in Chinese hamster cells 1 L homeolog): implicated via orthology, IEA based on XRCC1 (Hsa)
- vegfa.L (vascular endothelial growth factor A L homeolog): marker via orthology, IEA based on VEGFA (Hsa)
- foxa1.S (forkhead box A1 S homeolog): marker via orthology, IEA based on FOXA1 (Hsa)
- xrcc1.S (X-ray repair complementing defective repair in Chinese hamster cells 1 S homeolog): implicated via orthology, IEA based on XRCC1 (Hsa)
- vegfa.S (vascular endothelial growth factor A S homeolog): marker via orthology, IEA based on VEGFA (Hsa)
- foxa1.L (forkhead box A1 L homeolog): marker via orthology, IEA based on FOXA1 (Hsa)
- kdr.L (kinase insert domain receptor L homeolog): marker via orthology, IEA based on KDR (Hsa)
- egfr.L (epidermal growth factor receptor L homeolog): implicated via orthology, IEA based on EGFR (Hsa)
- egfr.S (epidermal growth factor receptor S homeolog): implicated via orthology, IEA based on EGFR (Hsa)
- ptprb.S (protein tyrosine phosphatase, receptor type B S homeolog): marker via orthology, IEA based on PTPRB (Hsa)
- ptprb.L (protein tyrosine phosphatase, receptor type B L homeolog): marker via orthology, IEA based on PTPRB (Hsa)

Further genes annotated to more specific terms (16):
- ncam1.S (neural cell adhesion molecule 1 S homeolog)
- lrrc32.S (leucine rich repeat containing 32, gene 1 S homeolog)
- eef2.S (eukaryotic translation elongation factor 2, gene 1 S homeolog)
- sufu.L (SUFU negative regulator of hedgehog signaling L homeolog)
- prkca.L (protein kinase C, alpha L homeolog)
- eef2.2.S (eukaryotic translation elongation factor 2, gene 2 S homeolog)
- lrrc32.L (leucine rich repeat containing 32, gene 1 L homeolog)
- ncam1.L (neural cell adhesion molecule 1 L homeolog)
- lrrc32.2.L (leucine rich repeat containing 32, gene 2 L homeolog)
- pdgfra.L (platelet derived growth factor receptor alpha L homeolog)
- nf1.L (neurofibromin 1 L homeolog)
- eef2.L (eukaryotic translation elongation factor 2, gene 1 L homeolog)
- pdgfra.S (platelet derived growth factor receptor alpha S homeolog)
- prkca.S (protein kinase C, alpha S homeolog)
- sufu.S (SUFU negative regulator of hedgehog signaling S homeolog)
- nf1.S (neurofibromin 1 S homeolog)
